Gene set: PMC10926087__F1
Species: Homo sapiens
Database: Harmonizome dataset PFOCR Pathway Figure Associations 2024
Description: Activated hedgehog gene pattern correlates with dismal clinical outcome and tumor microenvironment heterogeneity in hepatocellular carcinoma (Pathway Figure Optical Character Recognition, )
Study: PMC10926087
Link: https://pfocr.wikipathways.org/figures/PMC10926087__F1.html
Set type: pathway
Association: protein-pathway associations extracted from figures in published literature
Measurement: association by literature curation

Genes (17):
- BOC (BOC cell adhesion associated, oncogene regulated)
- CDON (cell adhesion associated, oncogene regulated)
- CSNK1A1 (casein kinase 1 alpha 1)
- DISP2 (dispatched RND transporter family member 2)
- EVC (EvC ciliary complex subunit 1)
- EVC2 (EvC ciliary complex subunit 2)
- GLI2 (GLI family zinc finger 2)
- GLI3 (GLI family zinc finger 3)
- GPR161 (G protein-coupled receptor 161)
- GRK2 (G protein-coupled receptor kinase 2)
- GSK3B (glycogen synthase kinase 3 beta)
- HHAT (hedgehog acyltransferase)
- KIF7 (kinesin family member 7)
- PTCH1 (patched 1)
- SCUBE2 (signal peptide, CUB domain and EGF like domain containing 2)
- SMO (smoothened, frizzled class receptor)
- SUFU (SUFU negative regulator of hedgehog signaling)
